# PHYHIP

Organism: Homo sapiens
Source: miEAA, miRTarBase mature

microRNAs (39):
hsa-miR-939-5p hsa-miR-940 hsa-miR-5587-3p hsa-miR-4721 hsa-miR-6081 hsa-miR-424-5p hsa-miR-1343-5p hsa-miR-6883-5p hsa-miR-4728-5p hsa-miR-4514 hsa-miR-6785-5p hsa-miR-1226-5p hsa-miR-25-5p hsa-miR-4692 hsa-miR-6763-5p hsa-miR-149-3p hsa-miR-15b-5p hsa-miR-8085 hsa-miR-4726-5p hsa-miR-3175 hsa-miR-195-5p hsa-miR-491-5p hsa-miR-15a-5p hsa-miR-6838-5p hsa-miR-497-5p
hsa-miR-4640-5p hsa-miR-6887-5p hsa-miR-6795-5p hsa-miR-6825-5p hsa-miR-335-5p hsa-miR-3616-3p hsa-miR-1296-3p hsa-miR-6731-5p hsa-miR-6895-5p hsa-miR-3937 hsa-miR-6808-5p hsa-miR-3150a-3p hsa-miR-16-5p hsa-miR-6893-5p
